response to endothelin (GO:1990839)
Mus musculus, miEAA, GO Annotations indirect mature

microRNAs (4):
mmu-miR-15a-5p, mmu-miR-181a-5p, mmu-miR-301b-3p, mmu-miR-362-5p
